# Secondary Open Angle Glaucoma

Organism: Homo sapiens
Source: DisGeNET, all sources
Class: Disease or Syndrome

Score 0.3 or more (12):
- CAV1 (caveolin 1)
- CAV2 (caveolin 2)
- FOXC1 (forkhead box C1)
- MYOC (myocilin)
- PTGS2 (prostaglandin-endoperoxide synthase 2)
- ATXN2 (ataxin 2)
- OPTN (optineurin)
- TXNRD2 (thioredoxin reductase 2)
- TMCO1 (transmembrane and coiled-coil domains 1)
- FNDC3B (fibronectin type III domain containing 3B)
- WDR36 (WD repeat domain 36)
- CDKN2B-AS1 (CDKN2B and CDKN2A antisense cis and trans regulatory RNA 1)

Score below 0.1, mostly text-mined (1):
CRYAB

UMLS: C0271148
